Organism: Homo sapiens
Source: Probes & Drugs

Targets (5):
- CHRNA3 (cholinergic receptor nicotinic alpha 3 subunit): biochemical pActivity 6.16
- OPRM1 (opioid receptor mu 1): biochemical pActivity 5.96
- CHRNB4 (cholinergic receptor nicotinic beta 4 subunit): biochemical pActivity 6.16
- OPRD1 (opioid receptor delta 1): biochemical pActivity 5.46
- OPRK1 (opioid receptor kappa 1): biochemical pActivity 5.29

Compound: PD202447
